Gene list: Cerebral Metastasis
Species: Homo sapiens
Database: Harmonizome dataset DisGeNET Gene-Disease Associations
Link: https://www.disgenet.org/browser/0/1/0/C0555278
Set type: disease
Association: gene-disease associations curated from genetic association studies
Measurement: genetic association by data aggregation from genome-wide association and other genetic association studies

Genes (15):
ABCC8 LEF1 STC1 NOS1 TCF4 SELE TTR FOLH1 NANOS1 SMUG1 ERBB2 EGFR CTNNB1 CDX2 KRAS
